COX11 (Saccharomyces cerevisiae): relations recorded in curated interaction databases

COX11 interacts with CCR4 (BioGRID) [PMID 29158339]; COX4 (BioGRID) [PMID 23864706]; ENO2 (BioGRID) [PMID 22940862]; MRPL36 (BioGRID) [PMID 15776235]; NAF1 (IntAct) [PMID 14690591]; SSA2 (BioGRID) [PMID 22940862].